Organism: Rattus norvegicus
Source: Gene Ontology annotations
Aspect: molecular function
Evidence codes: IBA biological aspect of ancestor; IDA direct assay; IEA electronic annotation; ISO sequence orthology; ISS sequence or structural similarity

Genes annotated directly (14):
- Apex1 (apurinic/apyrimidinic endodeoxyribonuclease 1): enables, IBA; ISO
- Apex2 (apurinic/apyrimidinic endodeoxyribonuclease 2): enables, IBA
- Apex2l1 (APEX nuclease (apurinic/apyrimidinic endonuclease) 2-like 1): enables, IBA
- Enpp1 (ectonucleotide pyrophosphatase/phosphodiesterase 1): enables, ISO
- Enpp6 (ectonucleotide pyrophosphatase/phosphodiesterase 6): enables, ISS; IEA; ISO
- Enpp7 (ectonucleotide pyrophosphatase/phosphodiesterase 7): enables, IDA PMID:16255717; ISO
- ENSRNOG00000063954: enables, IBA
- Gdpd1 (glycerophosphodiester phosphodiesterase domain containing 1): enables, IEA; ISS; IBA; ISO
- Gdpd3 (glycerophosphodiester phosphodiesterase domain containing 3): enables, IEA; IBA; ISO
- Mpped2 (metallophosphoesterase domain containing 2): enables, IDA PMID:21824479
- Plcxd1 (phosphatidylinositol-specific phospholipase C, X domain containing 1): enables, IEA; IBA
- Plcxd2 (phosphatidylinositol-specific phospholipase C, X domain containing 2): enables, IEA; IBA
- Plcxd3 (phosphatidylinositol-specific phospholipase C, X domain containing 3): enables, IEA; IBA
- Smpdl3a (sphingomyelin phosphodiesterase, acid-like 3A): enables, ISS; IBA; ISO

Genes annotated directly: enables, IEA (43):
- Plcg1 (phospholipase C, gamma 1)
- Plcd3 (phospholipase C, delta 3)
- Pde8b (phosphodiesterase 8B)
- Gdpd4 (glycerophosphodiester phosphodiesterase domain containing 4)
- Pde2a (phosphodiesterase 2A)
- Plcl1 (phospholipase C-like 1)
- Pde4c (phosphodiesterase 4C)
- Pde4b (phosphodiesterase 4B)
- Gpcpd1 (glycerophosphocholine phosphodiesterase 1)
- Gdpd2 (glycerophosphodiester phosphodiesterase domain containing 2)
- Tdp1 (tyrosyl-DNA phosphodiesterase 1)
- Pde3a (phosphodiesterase 3A)
- Pde8a (phosphodiesterase 8A)
- Plcd1 (phospholipase C, delta 1)
- Plce1 (phospholipase C, epsilon 1)
- Mppe1 (metallophosphoesterase 1)
- Pde3b (phosphodiesterase 3B)
- Plcb4 (phospholipase C, beta 4)
- Plcz1 (phospholipase C, zeta 1)
- Plcb2 (phospholipase C, beta 2)
- Pde7a (phosphodiesterase 7A)
- Plch2 (phospholipase C, eta 2)
- Plcg2 (phospholipase C, gamma 2)
- Pde1c (phosphodiesterase 1C)
- Pde7b (phosphodiesterase 7B)
- Gdpd5 (glycerophosphodiester phosphodiesterase domain containing 5)
- Pde6a (phosphodiesterase 6A)
- Pde5a (phosphodiesterase 5A)
- Pde11a (phosphodiesterase 11A)
- Plch1 (phospholipase C, eta 1)
- Pde6c (phosphodiesterase 6C)
- Smpd5 (sphingomyelin phosphodiesterase 5)
- Plcl2 (phospholipase C-like 2)
- Plcb1 (phospholipase C beta 1)
- Pde4d (phosphodiesterase 4D)
- Plcb3 (phospholipase C beta 3)
- Pde1a (phosphodiesterase 1A)
- Pde9a (phosphodiesterase 9A)
- Pde1b (phosphodiesterase 1B)
- Pde4a (phosphodiesterase 4A)
- Plcd4 (phospholipase C, delta 4)
- Pde6b (phosphodiesterase 6B)
- Pde10a (phosphodiesterase 10A)

Genes annotated directly: enables, IEA; ISO (4):
Smpdl3b, Smpd2, Gde1, Smpd3

Further genes annotated to more specific terms (26):
- Adprm (ADP-ribose/CDP-alcohol diphosphatase, manganese-dependent)
- Ccl5 (C-C motif chemokine ligand 5)
- Ccr1 (C-C motif chemokine receptor 1)
- Cnp (2',3'-cyclic nucleotide 3' phosphodiesterase)
- Enpp2 (ectonucleotide pyrophosphatase/phosphodiesterase 2)
- Enpp3 (ectonucleotide pyrophosphatase/phosphodiesterase 3)
- Fan1 (FANCD2 and FANCI associated nuclease 1)
- Ficd (FIC domain protein adenylyltransferase)
- Gna11 (G protein subunit alpha 11)
- Gnaq (G protein subunit alpha q)
- Gnb1 (G protein subunit beta 1)
- Gpld1 (glycosylphosphatidylinositol specific phospholipase D1)
- Hmox1 (heme oxygenase 1)
- Napepld (N-acyl phosphatidylethanolamine phospholipase D)
- Pde6g (phosphodiesterase 6G)
- Pde6h (phosphodiesterase 6H)
- Phospho1 (phosphoethanolamine/phosphocholine phosphatase 1)
- Pld1 (phospholipase D1)
- Pld2 (phospholipase D2)
- Pld6 (phospholipase D family, member 6)
- Prune1 (prune exopolyphosphatase 1)
- Sgms1 (sphingomyelin synthase 1)
- Sgms2 (sphingomyelin synthase 2)
- Smpd1 (sphingomyelin phosphodiesterase 1)
- Smpd4 (sphingomyelin phosphodiesterase 4)
- Tdp2 (tyrosyl-DNA phosphodiesterase 2)

GO term: phosphoric diester hydrolase activity
Catalysis of the hydrolysis of a phosphodiester to give a phosphomonoester and a free hydroxyl group.
Identifier: GO:0008081
Parent terms: is a phosphoric ester hydrolase activity
Child terms with annotated genes: cyclic-nucleotide phosphodiesterase activity (28); phosphodiesterase I activity (4); C-type glycerophospholipase activity (23); D-type glycerophospholipase activity (7); sphingomyelin phosphodiesterase activity (7); glycerophosphodiester phosphodiesterase activity (6); tyrosyl-RNA phosphodiesterase activity (1); protein adenylylhydrolase activity (1); glycerophosphocholine phosphodiesterase activity (2); glycerophosphocholine cholinephosphodiesterase activity (1); alkylglycerophosphoethanolamine phosphodiesterase activity (4); glycerophosphoinositol inositolphosphodiesterase activity (1); glycerophosphoinositol glycerophosphodiesterase activity (1); GPI-mannose ethanolamine phosphate phosphodiesterase activity (1); tyrosyl-DNA phosphodiesterase activity (2); phosphodiesterase activity, acting on 3'-phosphoglycolate-terminated DNA strands (1)
